# No-Reflow Phenomenon

Organism: Rattus norvegicus
Source: Rat Genome Database disease ontology annotations
Evidence codes: ISO sequence orthology

Markedly reduced or absent REPERFUSION in an infarct zone following the removal of an obstruction or constriction of an artery.

Genes annotated directly (3):
- Jup (junction plakoglobin): ISO from CTD PMID:16824628
- Cdh5 (cadherin 5): ISO from CTD PMID:16824628
- Ctnnb1 (catenin beta 1): ISO from CTD PMID:16824628

Identifier: DOID:9005527
Synonyms: Slow Flow Phenomenon
Parent terms: is a ischemia; is a myocardial infarction
